Organism: Mus musculus
Source: Mouse Genome Informatics, Mammalian Phenotype annotations of single-gene genotypes

Genes whose perturbation gives this phenotype (3):
- Esrp1 (epithelial splicing regulatory protein 1): Esrp1<tm1.2Rpc>/Esrp1<tm1.2Rpc> PMID:26371508
- Tbx1 (T-box 1): Tbx1<tm1.1Dsr>/Tbx1<tm1.1Dsr> PMID:22371266
- Phc1 (polyhomeotic 1): Phc1<tm1Os>/Phc1<tm1Os> PMID:9367423

Phenotype: cleft hard palate
cleft in the anterior portion of the palate consisting of bone and mucous membranes; the hard palate is formed from bony processes of the maxilla, premaxilla and palatine bones
Identifier: MP:0013545
Parent terms: is a abnormal hard palate morphology; is a cleft secondary palate
